Organism: Homo sapiens
Source: Harmonizome dataset COSMIC Cell Line Gene Mutation Profiles
Set type: cell line
Association: gene-cell line associations by mutation of gene in cell line
Measurement: gene mutation by data aggregation

Genes (524):
A1BG, A2ML1, ABAT, ABCA13, ABCB1, ABHD8, ACACB, ACLY, ACSL3, ACTN2, ACTRT1, ADAM21, ADAM29, ADAMTS14, ADAMTSL2, ADD3, ADGRL3, AGL, AKR1D1, ALDH1L1, AMBP, AMELX, ANKMY2, ANKRD24, ANKRD26,
AP2A1, AP4M1, APOH, ARFGAP3, ARFIP2, ARHGAP11A, ARHGAP35, ARHGAP6, ARHGEF10, ATM, ATP13A2, ATP1A4, ATRNL1, ATXN3, BCL2L11, BCORL1, BEND3, BLK, BMP10, BOD1L1, BRCA1, BRINP2, BRINP3, BTBD10, C8A,
CA5A, CA7, CACHD1, CACNA1I, CAD, CADPS2, CALB1, CALN1, CAMK1D, CAPN8, CASK, CCDC144CP, CCDC160, CCDC51, CD164L2, CD1E, CD22, CD300LG, CD53, CDCA7L, CDH18, CDH9, CEP170, CEP350, CES2,
CFAP45, CFAP58, CFHR4, CHAD, CHCHD10, CHD3, CHEK1, CLDN18, CLTRN, CNNM1, CNTN5, CNTNAP2, COG4, COL10A1, COL6A3, COL6A5, COL6A6, COLGALT2, CORO7, CPT1C, CRHR2, CSMD1, CTNNA2, CYFIP1, CYFIP2,
DDX12P, DEFB110, DENND2A, DGKD, DHTKD1, DIAPH2, DIO3, DISP1, DMRT3, DNAH1, DNAH12, DNAH8, DNAI2, DNTTIP1, DOCK10, DOK6, DPP4, DSCAM, DST, DTNA, DTX3, DUSP21, EFR3B, EGFLAM, EHD3,
EIF3B, EIF4G1, ELAVL2, EML4, ENPP6, ENTPD3, EPHA6, EPS15, ERCC6L2, ETV6, EYA4, EZH2, F13A1, FAM114A2, FAM171B, FBXL13, FBXO40, FCRL3, FETUB, FLG, FLNA, FLT4, FMN2, FRAS1, FREM2,
FRG2C, FRMD7, FRS3, FZR1, GABRA3, GABRR1, GARNL3, GGA1, GGT2P, GJA10, GLB1L2, GLIS2, GLUD2, GPC1, GPR149, GPR179, GRIN2A, GRM1, GUCY2F, HDAC9, HECW1, HGS, HIPK1, HMBOX1, HMGCL,
HOXA3, HSF2, HSPA8, HTT, IDS, IGFBP1, IGHV1OR21-1, IGSF3, IHO1, IKZF2, IL3, IL5RA, INTS2, IQCC, IQGAP2, IRGQ, IRX4, ISM2, ITGAD, ITPRID1, IVNS1ABP, KAT6A, KCNA5, KCNN1, KCNQ1,
KCNT1, KCNV2, KDM5C, KDM7A, KIAA1210, KIAA1614, KIAA1671, KIAA1958, KIDINS220, KIF13B, KIF1C, KIF25, KLHL13, KLK8, KLRG1, KRTAP4-3, KRTDAP, KTN1, LAMA1, LAMB4, LAMC1, LARGE2, LCT, LEPR, LIG1,
LINC00336, LINGO2, LMBRD2, LRCH1, LRIT3, LRP1B, LRP2, LRRC10, LRRC7, MAB21L3, MAGEB16, MAN2C1, MAP7D1, MARCHF1, MARCO, MASP1, MBL2, MCC, MCF2, MDN1, MEN1, MET, MEX3D, MGRN1, MKI67,
MLH3, MOB1B, MOB2, MORC4, MOSPD1, MPDZ, MPEG1, MR1, MRAP, MRGPRX3, MSH4, MTM1, MTMR1, MTOR, MUC16, MUC5AC, MUC5B, MYH14, MYH9, MYLIP, MYO7B, N4BP2, NAA25, NBEAL1, NCEH1,
NCSTN, NDRG1, NDUFS3, NEFL, NETO1, NEUROD6, NIPAL4, NLGN4X, NMUR1, NNT, NOTCH2, NPHP4, NPM1, NPSR1, NR5A2, NRG3, NRIP1, NRXN1, NUP160, NUP205, NUP210, NUP50, NUP58, NUP93, OAS3,
OC90, ODAD3, OFD1, OR10G4, OR10K2, OR10Q1, OR2G2, OR2M5, OR2T33, OR2T6, OR2V2, OR4C12, OR4C16, OR4K5, OR4P4, OR51G2, OR52E6, OR52L1, OR52N5, OR5AR1, OR5D13, OR5K1, OR6Y1, OR8H2, OR8H3,
OR9Q2, OTUD7B, P2RX6, P2RY10, PABIR2, PABPC3, PANK1, PARD3B, PARP4, PCDH11X, PCDHA1, PCDHA2, PCDHA4, PCDHA5, PCDHGB6, PCNX3, PDP2, PFKL, PGBD5, PGLYRP2, PHF20L1, PHYHIP, PIEZO2, PIK3CG, PIP4P2,
PLXNA3, PLXNA4, PLXNB3, POLG2, POLRMT, PON3, POTED, POTEG, POTEH, POU2F2, PPM1H, PPP1R26, PPP1R42, PPP2R1B, PPP2R5E, PRB1, PRDM2, PRDM9, PRF1, PRMT9, PRRT4, PRSS12, PRSS36, PTEN, PTPN22,
PZP, RANBP2, RAPH1, RB1, RBM4B, RCE1, REG3A, RELCH, RFPL3, RFTN2, RFX1, RFX4, RGS6, RIPOR1, RIPOR2, RNF26, RORB, RP1L1, RPGRIP1L, RSPH6A, RTL8B, RTL9, RYR2, SAMD9, SATL1,
SCARB1, SELP, SEMA6A, SETD1B, SH2D1A, SHROOM2, SIRPB1, SLC26A5, SLC34A2, SLC38A8, SLC41A3, SLC43A1, SLC6A1, SLC6A8, SLC7A10, SLC8A3, SLC9A2, SLC9B1, SLCO6A1, SMARCA1, SMCHD1, SMS, SNF8, SNRNP200, SNX18,
SNX9, SP140, SPAM1, SPTB, SSTR2, STAB1, STAB2, STEAP3, STK39, STRA13, SUCNR1, SVOPL, SYNJ1, SYT5, TANC1, TARBP1, TAS2R16, TASP1, TATDN2, TCF21, TEKT5, TENM1, TEX11, TGFBR3, THRAP3,
TMEM100, TMEM132D, TMPRSS7, TP53, TPO, TPTE, TRAPPC10, TRHDE, TRIM14, TRIM28, TRIM31, TRIML1, TRPA1, TSHZ3, TSPEAR, TSPOAP1, TTN, TUT4, TVP23A, TXLNA, TXNL1, UBA3, UBN1, UBR2, UGT1A1,
UGT1A10, UGT1A3, UGT1A4, UGT1A5, UGT1A6, UGT1A7, UGT1A8, UGT1A9, ULK4, UNC80, USF1, USH1C, USP34, USP35, VCAN, VCF2, VCX3A, VPS13A, VPS13B, VSIG4, WDR7, WNK3, XDH, YLPM1, ZBTB5,
ZBTB7C, ZDBF2, ZDHHC17, ZDHHC23, ZFHX4, ZFP64, ZFPM2, ZNF121, ZNF234, ZNF252P, ZNF300, ZNF397, ZNF468, ZNF473, ZNF488, ZNF552, ZNF683, ZNF721, ZNF75D, ZNF768, ZNF99, ZP4, ZSCAN22, ZSCAN30

Set: DMS-273
disease: carcinoma, small cell (Cell Line Ontology, CLO_0002797)
